# inner SZ in dorsolateral prefrontal cortex

Organism: Homo sapiens
Source: Harmonizome dataset Allen Brain Atlas Prenatal Human Brain Tissue Gene Expression Profiles
Set type: tissue
Association: gene-tissue associations by differential expression of gene across tissues
Measurement: gene expression by microarray

High expression (1212):
ZNF286A, SARNP, ITPRID1, PGLYRP2, LEMD1, BTF3L4, TMSB15B, DMRTA1, H2AC8, PTRH2, ZNF442, ZNF287, NKX3-2, H2BC14, MIX23, NSMCE2, ZFP62, ANAPC10, KCNH7, H2AC6, EPHA5-AS1, CCL19, NOC3L, QSER1, MRPL22,
LINC01089, OR4M1, SLCO1C1, TIMM10B, MYNN, INSIG2, UBR2, LOC439933, PPP1R17, LYG1, PRSS33, TPRKB, TAF1A, MIR99AHG, ZNF253, DMRTB1, PPP2R1B, OR1D5, ZNF266, PHF5A, ZNF799, H2BC17, UBR1, CAPN5, BCL2L14,
ZNF614, H2AC12, GUCY1B2, MGC72080, ZNF410, H2BC8, HES6, LPIN1, POLR2K, H2AC15, AKAIN1, PPP6R3, ROM1, H2BC4, MRPL30, HSCB, ZNF26, NUSAP1, ZNF439, ZNF217, STAP2, H2BC10, CORO1C, H2BC13, STK17A,
RPS27L, NHLH1, H2AC7, NEUROD4, WTAP, RBM12, ZNF443, BMPR1A, CNR1, H2BC6, INO80C, TMA7, CRIPT, TET1, SPATA22, GIN1, KIAA0586, H2BC26, PFDN4, GNA13, H2BC7, H2AC21, SRSF7, TOP1P2, H2BC9,
BAZ2B, IZUMO2, SHLD1, ZNF177, MRPL53, ZNF84, H2AC4, SPAG9, H2AC25, BAZ1A, LINC01233, UPP2, KCNK16, LY6G6D, SPHK1, BAALC-AS2, PJVK, C6orf120, ZMYM1, ITGB3BP, RPS24, PDLIM2, DMAC2L, TIMM8B, ZNF17,
NSL1, ZIK1, MMS22L, MYO6, ARRDC3, H2AC17, NUDT21, MAPK7, LOC731157, STAM2, MRPL54, SLC30A6, SNHG5, LSM5, LOC100131785, ZMYM5, SNORA70, RRM2, WDFY3-AS2, PIBF1, COMMD10, FCRL3, DEPDC7, RPF1, TRIM13,
RABL3, H2BC15, GNPDA2, MED23, CCAR1, PCBD2, ABCB4, CNIH4, C3orf49, SNRPD2, CHRDL1, DANCR, ERI2, HYCC1, ZNF561, SETD7, RPL34, NRG1, MTREX, AQP5, RBM39, ZNF572, RECK, ATOSA, MIR924HG,
H2BC12, RPL21, KLHL7, ASF1A, ZNF280D, RPL30, ZSCAN2, EOMES, H2BC3, VPS37A, MRPL42, TRIM45, PPIL3, MRPS18C, ACADS, FBXL3, TMSB15A, PARL, ZNF599, RYK, IQCB1, ZCCHC8, DHX15, XRCC4, CD72,
ATP5MJ, H2AC20, C1GALT1C1, USP30, ZDHHC15, RLIMP3, ST8SIA1, ZNF559, CDC42EP3, ZNF700, NT5C, EPS8L3, C1QL4, H1-5, HAUS3, FEM1C, ZNF816, GNG10, H3C1, SNHG29, SRSF11, RPL22L1, GCNT4, ATP6V1G1, DNMT3L,
OR1I1, GADD45G, TCIM, LOC389831, WIPF3, MCM9, RSRC1, ASPDH, USP1, RPL21P44, CCER2, H3C6, LOC401127, ATF7, ZNF767P, HACE1, LOC649330, FLJ12825, NUFIP1, BBIP1, MEX3B, PPP4R3B, TPT1P4, MOXD1, SMC2,
ZNF577, DNTTIP2, PCNP, ZNF274, KCTD21, RBIS, GSTZ1, YAE1, INSM1, LOC729173, CEP44, RPL17, MIS18BP1, ENPP3, ZKSCAN5, COA5, CNTLN, KCNE1, ZNF101, PRIMPOL, SNAPC3, MYBL1, LOC653653, LIN9, SPATA25,
ZNF610, LIPT2, ZNF845, ZNF586, UMAD1, HYAL1, PDCL, NIF3L1, RPAP2, EFCAB3, OSER1, NUP54, OFD1, H2BC21, ZNF20, SSR2, CENPN, MCEE, IGFBPL1, CDK1, HSBP1, RAB12, PABIR3, PIF1, PDCD10,
CDC73, RIOK2, DAPK2, STON1, PIN4, H1-4, TMEM68, SF3B6, CENPC, RGS21, ZKSCAN8P1, POT1, RPS10, ANGPTL1, NCK1, APOM, H4C14, CETN3, RAD54B, TKTL1, FANCD2, CDCA8, SLU7, MNX1, PRC1,
POLI, NFYB, SNRPD2P1, TSSK6, BCL7C, CCDC121, SKA2, NAT1, KCTD6, JKAMP, COQ5, GEM, POLR2M, LMAN2L, LOC440181, C3orf38, RPL23AP82, TMEM256, GCG, HOXC5, EEF1DP3, ARAP3, ZSCAN20, KIF20B, ANKRD10,
CLK4, FKBP7, ZNF491, DEPDC1B, THAP5, CSTF2T, ESCO1, CEL, CENPQ, ATP6V1G3, NCBP1, DNAJC15, ROBO1, ZSCAN16, ZNF547, DMC1, COPB1, PARPBP, LINC02249, USP3, LOC730098, PM20D1, EMG1, ARID4B, CALHM2,
ITGAE, HAUS1, SLC35F5, DCT, CCDC167, ZNF256, CDON, PPP1CB, ZNF571, CSNK1G3, SETBP1, ENY2, LAMP2, RPS7, RLBP1, C1orf226, MYT1, AFF1, DENND4A, PGGHG, SLC22A25, PKD2, TIA1, ECT2, ZNF283,
MARCKS, PLAG1, SMIM20, PRPF40A, TIPIN, SORD, SCRN2, CREB5, CWF19L2, N4BP2L2, GTPBP10, SCYL3, PRR35, NUP107, PTPN12, METTL15, DTWD1, HDAC8, ZNF143, RTKN2, PPY, SIK2, NFE2L2, TGDS, MLLT3,
LARP7, TRIM24, ST8SIA4, AMOTL2, NUF2, LOC729859, DNMT3B, CASQ1, ERCC6L, SENP6, C7orf33, TPT1, RAB8B, TEX36-AS1, RPL26, INTS6, HELQ, GTF3C3, GARIN1A, RPS23, TOP1P1, MRPL50, HSPA13, UNC5D, RINT1,
UBXN4, PRIM2, TMEM39A, ZNF578, RPS17, NOX4, MSGN1, ABT1, CHCHD2, DYNLT1, CERK, ZSCAN26, THAP2, RACGAP1, HGF, H2BC5, H4C5, ZNF701, GCFC2, STK17B, TRAPPC13, TPT1P9, PRIM1, TRAPPC2B, EFS,
CWF19L1, CEP120, CRNKL1, H2AC19, MORC3, TROAP, MYADML, ROBO2, PACSIN3, SEC22A, ING4, PRPF39, BUB1B, ETAA1, BKGD, TRMO, IRAK4, AP5M1, ZBTB1, SIVA1, HEMK2, DDX52, OR8U9, RBX1, ADGRG6,
RPS6KB1, CREB3L4, CCNG1, FOLH1B, EBF2, FRYL, NAB1, UBA2, TEFM, SHROOM3, H2BC11, UBOX5, TP53, FMR1, KIF15, ZBED8, SEC22B, IRF2, GPALPP1, ATG2B, RPL35, CENPE, RNF181, RPL31, PALMD,
ZNF292, SMARCA5, RCOR1, FBXO5, MTCL1, SKP2, CIAO2A, ZNF606, RPL39, H3C2, AGAP4, ERCC8, POLQ, AHSA2P, FIS1, ZBTB33, SPC24, KNL1, LOC100288788, PFDN5, CYSLTR2, FAM76B, PCMTD2, FANCI, C8orf76,
TFAP2C, POGLUT2, PCDHB4, H2AC13, MAD2L1, CCDC141, PLAC1, FANCM, FUNDC1, HMMR, ABCB7, CLIC4, ZNF394, ANKRD53, LOC646626, IL11RA, C18orf32, CDCA4, ZNF625, E2F6, MANEA, KCNH8, RBBP7, MIR1915HG, KLHL30,
FDXACB1, GEMIN6, HBP1, HGD, MRPL13, TNFRSF18, TP53INP1, RBM7, ADH5, RPS27, SMG5, ACSM3, RND3, TMED6, ZNF83, DIAPH3, LYPD6, ZNF189, FGFR2, DLGAP5, COA1, FUNDC2, NAP1L1, PRPF18, NSMCE4A,
HUNK, SCAF8, ZNF33A, ZBTB10, ZNF615, RPS10P7, H4C9, CTH, HINT3, C18orf54, ZNF222, CLHC1, ZRANB1, PPP6C, CLMB, FUT9, TCF12, GPBP1, CENPW, SEPHS1P4, NOSIP, CHMP1B, DDIAS, RNU12-2P, NUP155,
KLF3, CHMP5, MRPL58, OMP, BORA, CMC1, ABHD13, CDKN1B, POGLUT1, KIF18A, CIP2A, BCL2L15, ABHD16A, FIGNL1, FZD3, PCDHB7, FUBP1, CLECL1, SNRPE, PGLYRP4, ETNK1, SEMA5B, PAX4, KRABD4, RASGEF1B,
PTK7, GKN2, UPF3A, FBXL20, ITGAV, CACNA1S, S100A13, ZNF432, TTC32, LOC286359, LINC03040, RMI1, FOLH1, REN, PRKCQ-AS1, H3C8, ZZZ3, EAF2, SNRPCP2, DDAH2, LMAN1, PHIP, CIPC, B3GNT8, MAP3K20,
GULP1, MSH2, HEXA-AS1, HADH, BBS10, GCA, LINC00977, TFAMP1, NCAPG, TMEM217, DDO, ACTL7B, H2AC11, SFRP1, LINC01002, H1-3, ATG10, STOX1, TRIM9, AFG2B, MOSPD1, GJA5, H2AB2, TANK, ZNF232,
EEF1D, PPP1CC, SERF1B, GLB1, ELF2, SPACA6, H3C4, CCDC66, MTDH, LSM8, MRPL11, RGR, AIMP1, RBMX2, ZNF582, BMF, TEX101, GRAP, EXOSC8, ZRANB2, ALG13, ZNF397, TMTC3, MND1, TRIM59,
CKAP2L, CLK1, RSL24D1, H3C3, HOPX, CRADD, FCGBP, ANTXR2, VCAN, USP46-DT, TMX1, SLCO4C1, ZNF805, SACM1L, ZNF660, PRPF38B, LCK, NEIL3, ZNF627, SLC10A7, MARCHF7, ASAP2, ACY3, SNX20, ODAM,
NUDT4, DDX60, SYNRG, MED28, CHD1, NLRP11, TMEM196, LIAS, UMPS, BUB1, ZNF321P, CKS1B, IFT80, PCDHB5, RAB4A, RPL13AP6, FAM111B, POLR2H, IL20RB, CMKLR2, MAST4, SRRM5, DOCK8-AS1, DPM1, CAND1,
DUSP29, FABP5P3, TASOR, MTRR, ZNF484, LSM3, TMEM98, SNAPC1, CHCHD2P6, TFRC, SNX6, KIF4A, NLRX1, PLA2G2C, GOLPH3L, LOC440292, RFX7, SSH2, RSL1D1, MIR100HG, C8orf88, TXN2, PGM2, SRCAP, FANCF,
JRKL, TFDP2, FUOM, CDC25C, C12orf57, ATP6V0A2, WNT16, FOXR1, RNF141, DHRSX, RPL39L, MKI67, C12orf60, COMMD6, KIAA1755, H2AC1, SGCE, H4C6, FAN1, NEK2, DUSP10, NAA16, H4C13, PLEKHO2, IFI35,
MUL1, H3C10, LSM7, ELP6, INTU, PRAM1, NAPEPLD, LIMD1, DNAAF2, KRTAP21-2, RBBP8, RNASEH2C, TASOR2, BET1, BOLA2, ATP1A1-AS1, H4C7, CDKN3, MALAT1, GRTP1, MAT2B, SMUG1, FGGY, CEP57L1, EMC6,
E2F2, PTH2R, TEX15, STK38, UNC45A, C6orf15, ZNF486, PHF20L1, CKS2, TRMT10A, FOXN3-AS1, PPP2R5C, CCDC15, PHC2, RGL2, HNRNPR, PGAP1, SPTY2D1, GAS1, ZSCAN25, C22orf39, SMARCE1, PHF8, WDR36, BTC,
E2F7, KDM3A, MKRN3, CDHR1, RPS4Y2, TIFA, HSPA6, REXO1L1P, TRIP4, MIER1, RSRC2, SUPV3L1, CBX2, ZFP41, MIR9-1HG, SPC25, CGRRF1, RIT1, LINC02877, RUMY4, PHLDA1, CTSV, XDH, MYL6, LIMA1,
TRAIP, MASTL, RAD51AP1, CYP4V2, ZNF780A, HSPBAP1, IFNGR1, MNAT1, TOP2A, MED20, MED21, LINC00593, LOC100129484, LSM12, PPM1D, HELLS, LRP8, FABP5, MED30, DCPH1, ASPM, RPS29, PLEKHG4, HS3ST1, AK2,
ESCO2, CDK5RAP3, ZNF436, TRAPPC6A, MED17, CENPU, GEN1, TMEM168, TIAL1, ZNF112, NUDCD1, H4C8, ZNF107, TXNL4B, HNRNPCL1, HMGB2, UXT, ATAD5, AGO3, DND1P1, ACADM, DENND4C, CENPK, SVIL, RSL24D1P11,
HSD17B11, CTR9, DAND5, SULT1A3, KLHL24, ZSCAN10, XPO1, CNN3, C9orf163, H2BC18, ZCWPW2, NEMF, GAS2, ZNF449, MPHOSPH9, RASGRP1, LGALS3, RPL26L1, CARF, POLG2, WBP4, BPNT1, CUL4A, LINC02913, KBTBD12,
DPY30, FEM1B, STXBP4, UBE2T, EXO1, GSAP, HKDC1, LY6G6E, UBTD2, VPS26C, CREBZF, H3C11, ZNF273, NUS1, NUBP1, KRCC1, EPHB6, SKA1, KRTAP13-1, CEP20, KRT17P5, INTS4P1, NMD3, CRB1, MRPL43,
SRRM1, DEPDC1, PODN, NPM1, FOXN4, SINHCAF, GABPA, CHEK2, IQGAP1, PPIL4, NOXRED1, MRPL47, MED14, LRRC19, PSMA2, CLCN6, RAVER1, MRPL21, TTBK2, THAP12, CROCC, SDC2, SP1, BUB3, NSUN3,
TRIM43, FTCDNL1, AS3MT, GLYATL2, LOC149351, HERC5, EVA1C, MYORG, DPY19L4, ITPRIPL1, TLR3, CCNB1, ATP10B, BMP7, ACOT6, CCNK, PRDX1, C17orf75, FAM221A, C9orf72, CDK12, FLJ37035, SMAD4, SLC2A10, PBK,
ETHE1, ZNF32, CIAO1, HMGA2, PFKFB3, SLC39A1, SERTAD3, CTDSPL2, HAT1, CRLF3, TMPRSS5, MDK, SLC9B1P1, PABPC1L, RMND1, ZNF140, ZNF525, IL33, NONO, ZNF568, PRSS35, TPT1P8, PIMREG, H3C7, AFDN,
FAM228B, CEP152, ACVR1, FAM199X, CYB5R4, TOMM5, OR7E36P, GDPD3, ZNF37A, GPR137C, LINC01551, H1-2, ZNF260, IYD, SUCLG2, GPD1, HNRNPC, ZNF350, CCSER2, CABP7, BGN, EEF1AKMT3, NUDT12, SNX13, SYCE2,
WASHC5, MCM10, AQP6, TTK, MEGF10, ZWINT, RIF1, MSH6, RBL1, POC1A, CCDC150, WDHD1, ZNF137P, ATPAF2, PDSS1, CD46, LSM2, SARS2, DCLRE1C, NADSYN1, ARFIP1, KMT5A, SLC38A2, AASDH, LCN9,
THUMPD2, PCLAF, AKIRIN2, GPX3, ZNF688, LARP1BP1, SDCBP, NUP98, ZNF530, FIRRM, CPSF6, MFAP2, ZNF780B, ZNF438, USO1, H2AZ1, RPEL1, C11orf58, GABPB1, TAS2R20, OR8J3, JAG1, H4C12, SHMT2, PRP4K,
AKT1S1, LOC645752, CHCHD7, DZIP1L, ADGRF4, LOC642943, AP3B1, SNRPG, SPR, ZNF528, N4BP2L1, DDX27, PRDM16, CBX3, LOC389765, PGRMC2, MTBP, C5orf34, BLOC1S1, TM4SF4, ENSA, SORBS2, LOC100289060, ZNF248, NUDT4B,
E2F5, ANO5, UHRF1, FHDC1, TAB2, PEX19, H1-8, CAPG, SEPHS1, HDAC1, PSMB8, TRMT13, RPS15A, ZNF670, FDCSP, SLC25A24, MOB1A, SMARCAD1, TIFAB, CAT, ZNF257, CHEK2P2, VPS54, NDUFS5P2, ARHGAP12,
COX16, ZNF334, HOMER3, A4GNT, H4C11, DLEU1, RPP25L, CDC7, NBPF1, ZBED5, ZNF93, ZCCHC10

Low expression (394):
ENDOD1, HTR7P1, H19, ING2, TPRG1L, IQCE, HPCAL4, RAB43, TMEM250, FADS3, IL27RA, PSMD1, SCN4B, ZNF652, DRC11, ASPNAT, TMEM53, YWHAB, DNAAF10, PIK3R1, SLC1A4, ABHD12, ABHD2, CCDC184, DUSP3,
ABCA5, C6orf118, LOC642852, AP3M2, KRT18P65, GABRA3, GPLD1, TRADD, DTNBP1, CYB561, CKMT1A, AQP11, PEDS1, HLA-DRB4, STS, BFSP1, LOC728392, PCYOX1, DPP8, USP27X, HLA-DRB3, TPM3, FUCA1, ATP2B3, NTRK2,
XXYLT1, ST3GAL2, FBXL17, TRAF3, CHRM3, PTPN3, RRAGD, SPTBN1, KLHL41, KLC3, LOC100288929, PTGES2, PABPC1L2A, B3GALT6, RAB3IP, OCA2, ARHGEF33, WIPI2, VDAC1, KCNMA1, PEX39, MAFG, KPNA6, RHBDD2, LOC100131471,
PVR, GHR, KIF3A, SLC25A23, ATG9B, CHST8, KIF3B, TBC1D13, REP15, TMEM74B, PDPK1, GGNBP2, MTHFD1L, C2CD2, LRRC4, KCNB1, SPIDR, CABLES1, TRIB3, CFAP92, LINGO2, PFKP, RAC1, EID1, SPSB2,
GUCY1A1, NFE2L3P2, HLA-DRB1, RRAGC, ATG9A, STPG1, ZNF473CR, KIAA0319, ATR, PREPL, CAND2, FGF12, PEBP1, FBXO9, LOC644662, BRI3BP, RAB3B, FRMD3, SLC41A2, TBC1D24, ITPKC, MED24, CMTM8, POLR3H, PLEKHB2,
ARF3, FAM120A2P, BCL3, LMLN, SYNGR3, FAIM2, PDGFA, GREM2, SEPTIN4, PLCH2, DTX4, LOC441052, NRXN2, RGS7BP, RYR2, DESI1, FNDC10, ANKRD42, ACSL3, CDH9, N4BP3, SMIM10L2B, ZDHHC14, SLC41A3, TMEM145,
SDC3, STK32C, ARHGEF12, FBXL18, PCP4, ERICH5, GDE1, ROPN1L, FAM43B, SSU72, DALRD3, SYT13, PLD6, TNNT1, PALM2AKAP2, TLN2, KRT18, CD99L2, TESK1, PEG3, MYLK4, ENPP5, SLC27A2, NDUFB2-AS1, LGI2,
LRRC4C, PRICKLE2, FAM133A, RASL10B, DUSP18, GABRA5, FBXO31, ABLIM1, GAS7, SLC5A12, SLC61A1, MAP3K2, ERICH3, VDAC1P1, MECOM, CMIP, LGALS8, RIMBP3, DUSP23, TPD52, EID2B, DICER1, AMPD2, KRT18P55, DHDH,
ATMIN, PKNOX2, AMBRA1, RIMKLA, RPRM, MARCHF11, KIAA1671, ATP6V1C1, RIMS2, ST6GALNAC5, RSPH9, APMAP, GRIN3B, XKR4, COLGALT2, IFT22, DIS3L, PRSS3, CDS1, HTR7, MORN5, TRHDE, SLC2A11, URB1, UBLCP1,
CES5A, MFSD12, LRRC56, PRKAA2, DOC2A, NGEF, TMEM59L, PWARSN, GXYLT2, SLC17A5, SDK1, CEP19, ICA1, TSPYL2, FRAS1, BLMH, PRR18, OLFM1, POLDIP2, CYCS, LINC01556, PABPC4, PIAS2, TMEM176B, NF2,
LRRN3, PNMA5, SURF4, WDR25, LOC100133920, CDH1, SLC35E1, KDM4D, PPFIBP1, ALDH5A1, SLC9A8, CNTN6, CAMK1G, TYRO3, LCLAT1, BRD3OS, SIRT5, TMEM38A, FAM153B, MCF2, CCR10, TNFRSF10C, TCP10L3, BIN1, LARP1,
WNT7B, LGR4, SERHL, RAB15, ATP9A, GRID1, SIK3, CD8B, GUCY1B1, TMCC1, TBCB, DTNB, RNF220, TSR2, PITPNA, TPM3P9, SSU72P1, SLC7A5, PNMA8B, SH3BGRL3, PFKFB2, CLSTN1, GPI, CXADR, DGCR2,
IL13RA2, EIF2AK4, BMAL2, KCNIP1, CCDC137, LOC646127, KAZALD1, BTBD2, EHBP1L1, GNPNAT1, ITGA3, ZC3H12B, NOVA2, ZNF385D, PRKCB, FAM81A, NDUFV1, SLC27A4, CYP4X1, WTIP, RHOBTB2, AMD1, LRRTM1, CDKL5, RSPH10B,
AP2A2, EIF3CL, CABP1, SMIM10L2A, DIRAS3, ZNF470, DIPK1A, LOC392145, SH2B1, EPHA1, EI24, PLPP1, C8orf34, BEGAIN, BICDL2, ZFYVE28, DMRT2, ATP13A2, VPS37C, HLA-DRB5, TEX2, DGCR5, SYN2, TBC1D8, ECE2,
CHST1, ATP1A1, ALG3, ARHGEF37, MARS1, HOMER2, ABCA17P, PSMD7, SMURF1, PLPP7, TMC7, GFRA2, GMDS, FRRS1L, LRFN3, TTLL12, TENM2, GPR62, CALN1, SLC35D4, ARHGAP23, VDAC3, KATNB1, GALNT17, MPV17L,
ZDHHC24, TECPR2, MRPL20, ASIC2, WNT10B, ABLIM3, SERPINB9, ENTPD3, PTPRE, RFLNB, RTP1, PTPRN, CALB1, RIMKLB, MARCHF3, SLC25A14, TSNAXIP1, TMX4, INPP5A
